Compound: Salmeterol
Species: Homo sapiens
Database: DSigDB
Evidence: approved drug, PubChem bioassay activity

Targets (11):
- ADRB1 (adrenoceptor beta 1): EC50 0.25119 uM; EC50 0.79433 uM; Ki 0.801 uM; Ki 2.3 uM
- ADRB2 (adrenoceptor beta 2): EC50 7e-05 uM; EC50 0.000251 uM; EC50 0.000316 uM; EC50 0.00032 uM
- ADRB3 (adrenoceptor beta 3): EC50 1.25893 uM
- APAF1 (apoptotic peptidase activating factor 1)
- AR (androgen receptor): Potency 29.8493 uM
- MAP4K2 (mitogen-activated protein kinase kinase kinase kinase 2)
- NPY1R (neuropeptide Y receptor Y1)
- NPY2R (neuropeptide Y receptor Y2)
- SLC12A5 (solute carrier family 12 member 5)
- SLC5A7 (solute carrier family 5 member 7)
- TDP1 (tyrosyl-DNA phosphodiesterase 1): Potency 9.4411 uM; Potency 18.8375 uM
